atrioventricular valve development (GO:0003171)
Danio rerio, FishEnrichr library GO Biological Process 2018

Set type: genes annotated to a Gene Ontology biological process

Genes (14):
- adap2 (ArfGAP with dual PH domains 2)
- fn1b (fibronectin 1b)
- has2 (hyaluronan synthase 2)
- id4 (inhibitor of DNA binding 4)
- jupa (junction plakoglobin a)
- klf2a (KLF transcription factor 2a)
- krit1 (KRIT1 ankyrin repeat containing)
- npnta (nephronectin a)
- pdcd4b (programmed cell death 4b)
- pkd2 (polycystic kidney disease 2)
- prss23 (serine protease 23)
- rad21a (RAD21 cohesin complex component a)
- tmsb4x (thymosin beta 4 X-linked)
- trpv4 (transient receptor potential cation channel, subfamily V, member 4)
